Organism: Homo sapiens
Source: Alliance of Genome Resources disease annotations
Evidence codes: IAGP association of genotype and phenotype

Associated genes (1):
- KY (kyphoscoliosis peptidase): implicated, IAGP

Disease: myofibrillar myopathy 7
A myofibrillar myopathy that has material basis in homozygous mutation in the KY gene on chromosome 3q22.
Identifier: DOID:0080098
Synonyms: KY-RELATED CONDITION; MFM7
Parent terms: is a autosomal recessive disease; is a myofibrillar myopathy; is a Muscle Hypertonia
